NXT2 (Homo sapiens): relations recorded in MSigDB transcription factor motif sets

NXT2 has its expression controlled by ELK1; ETV7; POU2F1; POU3F2; SP1.